Structure: eye (part 1 of 6)
Species: Danio rerio
Database: Alliance of Genome Resources curated wild-type expression
Description: Cavitated compound organ that consists of the neural retina, lens, cornea and iris and is the sensory apparatus of the visual system.
Identifier: ZFA:0000107
Synonyms: eyes
Parent terms: is a anatomical entity; is a cavitated compound organ; part of head; part of visual system
Child terms with annotated genes: corneal primordium (3); optic furrow (43); sclera (1); anterior segment eye (697); posterior segment eye (2293); ventral canal eye (1)
Aspect: zebrafish anatomy
Further genes annotated only to more specific terms: 1736

Genes expressed here (2271):
- aamp: (Pharyngula:Prim-25, RNA in situ); (Pharyngula:Prim-15, RNA in situ)
- abat: (Adult, RT-PCR) PMID:27453477
- abcc1 (ATP binding cassette subfamily C member 1 (ABCC1 blood group)): (Adult, RT-PCR) PMID:20842442; (Adult, RNA in situ) PMID:20842442
- abcc4: (Pharyngula:Prim-5, RNA in situ) PMID:25478949; (Adult, RT-PCR) PMID:25478949
- abcc5: (Adult, RT-PCR) PMID:20869459
- abce1: (Pharyngula:Prim-15, RNA in situ); (Pharyngula:High-pec, RNA in situ); 2 more
- ace: (Adult, RT-PCR) PMID:38891786; (Pharyngula:Prim-25, RNA in situ); 1 more
- aco2: (Hatching:Long-pec, RNA in situ); (Pharyngula:Prim-15, RNA in situ); 2 more
- acsl1a: (Adult, RT-PCR) PMID:24330521
- acsl3a: (Adult, RT-PCR) PMID:24330521
- acsl3b (acyl-CoA synthetase long chain family member 3b): (Adult, RT-PCR) PMID:24330521
- acsl4a: (Pharyngula:High-pec, RNA in situ); (Adult, RT-PCR) PMID:24330521; 1 more
- acsl4b: (Adult, RT-PCR) PMID:24330521
- acsl6: (Adult, RT-PCR) PMID:24330521
- acta1b: (Adult, cDNA clone) PMID:16379021
- actb1: (Adult, cDNA clone) PMID:16379021
- actb2: (Adult, RT-PCR) PMID:21281742; (Adult, RT-PCR) PMID:17492136; 2 more
- actn1: (Hatching:Long-pec, RNA in situ) PMID:22253474
- actn2b: (Larval:Day 5, RNA in situ) PMID:22253474; (Pharyngula:Prim-5, RNA in situ) PMID:22253474
- actn4: (Pharyngula:Prim-5, RNA in situ) PMID:22253474
- adamts10: (Adult, RT-PCR) PMID:25879701
- adamts12: (Adult, RT-PCR) PMID:25879701
- adamts14: (Adult, RT-PCR) PMID:25879701
- adamts15a: (Adult, RT-PCR) PMID:25879701
- adamts16: (Adult, RT-PCR) PMID:25879701
- adamts17: (Adult, RT-PCR) PMID:25879701
- adamts18: (Adult, RT-PCR) PMID:25879701
- adamts2a: (Adult, RT-PCR) PMID:25879701
- adamts3: (Hatching:Long-pec, RNA in situ) PMID:28385905; (Adult, RT-PCR) PMID:25879701
- adamts5 (ADAM metallopeptidase with thrombospondin type 1 motif, 5 (aggrecanase-2)): (Adult, RT-PCR) PMID:25879701
- adamts6: (Adult, RT-PCR) PMID:25879701
- adamts7: (Adult, RT-PCR) PMID:25879701
- adamts8a: (Adult, RT-PCR) PMID:25879701
- adamts9: (Larval:Days 7-13, RNA in situ) PMID:33290818; (Adult, RNA in situ) PMID:25879701
- adap2: (Adult, RT-PCR) PMID:24711647
- adcyap1a: (Adult, RT-PCR) PMID:31031705
- adcyap1b: (Adult, RT-PCR) PMID:31031705; (Adult, RT-PCR) PMID:29535004
- adcyap1r1a: (Adult, RT-PCR) PMID:15713535; (Adult, RT-PCR) PMID:18757498
- adcyap1r1b: (Adult, RT-PCR) PMID:31031705
- adgra1a: (Adult, RT-PCR) PMID:25715737
- adgra1b: (Adult, RT-PCR) PMID:25715737
- adgra2 (adhesion G protein-coupled receptor A2): (Adult, RT-PCR) PMID:25715737
- adgrb1a (adhesion G protein-coupled receptor B1a): (Adult, RT-PCR) PMID:25715737
- adgrb1b: (Adult, RT-PCR) PMID:25715737
- adgrb2: (Adult, RT-PCR) PMID:25715737
- adgrb3 (adhesion G protein-coupled receptor B3): (Adult, RT-PCR) PMID:25715737
- adgrd1 (adhesion G protein-coupled receptor D1): (Adult, RT-PCR) PMID:25715737
- adgre13: (Adult, RT-PCR) PMID:25715737
- adgre14: (Adult, RT-PCR) PMID:25715737
- adgre5a: (Adult, RT-PCR) PMID:25715737
- adgre5b.1: (Adult, RT-PCR) PMID:25715737
- adgre5b.2: (Adult, RT-PCR) PMID:25715737
- adgre5b.3: (Adult, RT-PCR) PMID:25715737
- adgrf10: (Adult, RT-PCR) PMID:25715737
- adgrf3a: (Adult, RT-PCR) PMID:25715737
- adgrf6: (Adult, RT-PCR) PMID:25715737
- adgrf7: (Adult, RT-PCR) PMID:25715737
- adgrf8: (Adult, RT-PCR) PMID:25715737
- adgrg1: (Adult, RT-PCR) PMID:25715737
- adgrg10: (Adult, RT-PCR) PMID:25715737
- adgrg11: (Adult, RT-PCR) PMID:25715737
- adgrg12: (Adult, RT-PCR) PMID:25715737
- adgrg2a (adhesion G protein-coupled receptor G2a): (Adult, RT-PCR) PMID:25715737
- adgrg2b: (Adult, RT-PCR) PMID:25715737
- adgrg3: (Adult, RT-PCR) PMID:25715737
- adgrg6: (Adult, RT-PCR) PMID:25715737
- adgrg7.1: (Adult, RT-PCR) PMID:25715737
- adgrg9: (Adult, RT-PCR) PMID:25715737
- adgrl1a: (Adult, RT-PCR) PMID:25715737
- adgrl1b: (Adult, RT-PCR) PMID:25715737
- adgrl2a: (Adult, RT-PCR) PMID:25715737
- adgrl2b.1: (Adult, RT-PCR) PMID:25715737
- adgrl3.1: (Adult, RT-PCR) PMID:25715737
- adgrl4: (Adult, RT-PCR) PMID:25715737
- adgrv1 (adhesion G protein-coupled receptor V1): (Adult, RT-PCR) PMID:25715737
- adipor1a: (Adult, RT-PCR) PMID:18489000
- adipor1b: (Adult, RT-PCR) PMID:18489000
- adipor2: (Adult, RT-PCR) PMID:18489000
- adkb: (Pharyngula:Prim-15, RNA in situ); (Pharyngula:Prim-25, RNA in situ)
- adnpa: (Larval:Protruding-mouth, RNA in situ) PMID:32533114; (Pharyngula:Prim-25, RNA in situ) PMID:32533114; 3 more
- adnpb: (Hatching:Long-pec, RNA in situ) PMID:32533114; (Pharyngula:Prim-5, RNA in situ) PMID:32533114
- adra2a: (Adult, RT-PCR) PMID:16000146
- adra2b: (Adult, RT-PCR) PMID:16000146
- adra2c: (Adult, RT-PCR) PMID:16000146
- adra2db: (Adult, RT-PCR) PMID:16000146
- adrb1: (Adult, RT-PCR) PMID:19540320; (Adult, RT-PCR) PMID:21490253
- adrb2a: (Adult, RT-PCR) PMID:19540320; (Adult, RT-PCR) PMID:21490253
- adrb2b: (Adult, RT-PCR) PMID:21490253
- agbl2: (Hatching:Long-pec, RNA in situ) PMID:24743595
- agbl4: (Hatching:Long-pec, RNA in situ) PMID:24743595
- agbl5: (Hatching:Long-pec, RNA in situ) PMID:24743595; (Hatching:Long-pec, RNA in situ); 1 more
- aggf1: (Adult, RT-PCR) PMID:23197652
- ago1: (Adult, RT-PCR) PMID:21556854
- ago2: (Adult, RT-PCR) PMID:21556854
- ago3a: (Adult, RT-PCR) PMID:21556854
- ago3b: (Adult, RT-PCR) PMID:21556854
- ago4: (Adult, RT-PCR) PMID:21556854
- agtpbp1: (Larval:Day 6, RNA in situ) PMID:26161877
- ahi1: (Pharyngula:Prim-25, RNA in situ) PMID:30949029; (Hatching:Pec-fin, RNA in situ) PMID:30949029; 3 more
- ahr1b: (Hatching:Long-pec, RNA in situ) PMID:28817646
- ahr2: (Adult, RT-PCR) PMID:12130674
- ahsa1a: (Adult, RT-PCR) PMID:35830921
- ahsa1b: (Adult, RT-PCR) PMID:35830921
- aif1l: (Juvenile:Days 30-44, RT-PCR) PMID:21379331
- aifm1: (Pharyngula:Prim-15, RNA in situ); (Pharyngula:High-pec, RNA in situ); 2 more
- aimp2: (Pharyngula:Prim-25, RNA in situ); (Hatching:Long-pec, RNA in situ); 2 more
- akap1b: (Pharyngula:Prim-25, RNA in situ); (Pharyngula:Prim-15, RNA in situ)
- akr1a1a (aldo-keto reductase family 1, member A1a (aldehyde reductase)): (Adult, RT-PCR) PMID:34278746
- akr1a1b: (Adult, RT-PCR) PMID:33251496
- akt1s1: (Hatching:Long-pec, RT-PCR) PMID:25144531; (Larval:Protruding-mouth, RT-PCR) PMID:25144531; 1 more
- aktip: (Adult, RT-PCR) PMID:40571142
- alcamb: (Larval:Protruding-mouth, RNA in situ); (Hatching:Long-pec, RNA in situ); 1 more
- aldh18a1: (Pharyngula:Prim-25, RNA in situ); (Hatching:Long-pec, RNA in situ); 2 more
- aldh1a2: (Pharyngula:Prim-5, RNA in situ) PMID:32555736; (Pharyngula:Prim-5, RNA in situ) PMID:29522511; 3 more
- aldh1a3: (Adult, RT-PCR) PMID:25966166
- aldh1l1: (Adult, RT-PCR) PMID:24747731
- aldh2.1: (Adult, western) PMID:15703303; (Adult, RT-PCR) PMID:17312945
- aldh2.2: (Adult, RT-PCR) PMID:17312945; (Pharyngula:Prim-25, RNA in situ); 1 more
- aldh3a1: (Adult, RT-PCR) PMID:32980661
- aldh7a1: (Pharyngula:Prim-5, RNA in situ) PMID:25004007; (Pharyngula:Prim-25, RNA in situ) PMID:25004007
- aldoaa: (Adult, cDNA clone) PMID:16379021; (Pharyngula:Prim-25, RNA in situ); 2 more
- alpl: (Adult, RT-PCR) PMID:32770041; (Pharyngula:Prim-15, RNA in situ) PMID:32770041; 1 more
- alx4b: (Hatching:Long-pec, RNA in situ) PMID:23059813
- amfra: (Larval:Day 5, RNA in situ) PMID:25064675; (Larval:Day 4, RNA in situ) PMID:25064675
- amph (amphiphysin): (Adult, RT-PCR) PMID:26927518
- amt (aminomethyltransferase): (Pharyngula:Prim-15, RNA in situ); (Pharyngula:Prim-25, RNA in situ)
- ankrd12 (ankyrin repeat domain 12): (Pharyngula:Prim-25, RNA in situ); (Pharyngula:Prim-15, RNA in situ); 2 more
- anln: (Pharyngula:Prim-5, RT-PCR) PMID:32676583; (Pharyngula:Prim-15, RT-PCR) PMID:32676583; 3 more
- anxa11b: (Pharyngula:Prim-15, RNA in situ); (Pharyngula:Prim-25, RNA in situ); 2 more
- anxa1a: (Adult, cDNA clone) PMID:16379021
- ap1b1: (Hatching:Long-pec, RNA in situ) PMID:23593334; (Pharyngula:Prim-5, RNA in situ) PMID:23593334
- ap1m1 (adaptor related protein complex 1 subunit mu 1): (Pharyngula:Prim-5, RNA in situ) PMID:20652956; (Adult, RT-PCR) PMID:20652956; 1 more
- ap1m2: (Adult, RT-PCR) PMID:20652956
- ap3m1: (Pharyngula:Prim-25, RNA in situ); (Pharyngula:Prim-15, RNA in situ)
- apcdd1l: (Pharyngula:Prim-5, RNA in situ) PMID:32320685; (Pharyngula:Prim-15, RNA in situ) PMID:32320685
- aplp2: (Adult, RT-PCR) PMID:22275008
- apoeb: (Adult, cDNA clone) PMID:16379021; (Juvenile:Days 30-44, RT-PCR) PMID:21379331
- appa: (Adult, RT-PCR) PMID:22275008; (Pharyngula:Prim-5, RNA in situ) PMID:32576936
- appb: (Hatching:Long-pec, RNA in situ) PMID:18284334
- aqp10a: (Adult, RT-PCR) PMID:19939263
- aqp12: (Adult, RT-PCR) PMID:20149227
- aqp1a.1: (Adult, RT-PCR) PMID:40470739; (Adult, RT-PCR) PMID:20149227; 1 more
- aqp3a: (Adult, cDNA clone) PMID:16379021; (Adult, RT-PCR) PMID:19939263; 1 more
- aqp3b (aquaporin 3b): (Adult, RT-PCR) PMID:19939263
- aqp4: (Adult, RT-PCR) PMID:20149227
- aqp7: (Larval:Day 4, RNA in situ) PMID:30951885; (Pharyngula:Prim-5, RNA in situ) PMID:30951885; 2 more
- aqp8a.1: (Adult, RT-PCR) PMID:20149227
- aqp9a: (Larval:Day 4, RNA in situ) PMID:30951885; (Adult, RT-PCR) PMID:20149227
- aqp9b: (Adult, RT-PCR) PMID:19939263; (Adult, RT-PCR) PMID:20149227; 1 more
- ar: (Adult, RT-PCR) PMID:18590525
- arf4b: (Larval:Protruding-mouth, RNA in situ) PMID:23000284
- arg1: (Juvenile:Days 30-44, RT-PCR) PMID:21379331
- arhgap32b: (Pharyngula:Prim-15, RNA in situ); (Pharyngula:Prim-25, RNA in situ)
- arl13b: (Adult, RT-PCR) PMID:34155518
- arl3b: (Adult, RT-PCR) PMID:34155518
- arl4cb: (Pharyngula:Prim-15, RNA in situ); (Pharyngula:Prim-25, RNA in situ)
- arl6: (Adult, RT-PCR) PMID:20333246
- arr3a: (Larval:Day 5, RT-PCR) PMID:34613771
- arr3b: (Adult, cDNA clone) PMID:16379021; (Larval:Day 5, RT-PCR) PMID:34613771
- asb11: (Adult, RT-PCR) PMID:22512762
- ascl1a: (Pharyngula:Prim-5, RNA in situ) PMID:29276941; (Hatching:Long-pec, RNA in situ) PMID:17289917
- asgr1a: (Adult, RT-PCR) PMID:31689552
- asgrl1: (Larval:Day 5, RNA in situ) PMID:30120977; (Larval:Protruding-mouth, RNA in situ) PMID:30120977; 3 more
- asic1a: (Adult, western) PMID:25446097; (Adult, RT-PCR) PMID:25446097
- asic2: (Adult, western) PMID:25585988; (Adult, RT-PCR) PMID:25585988
- asic4b: (Adult, western) PMID:25585988; (Adult, RT-PCR) PMID:25585988
- asip1 (agouti signaling protein 1): (Adult, RT-PCR) PMID:25469713
- asmt: (Larval:Day 6, RT-PCR) PMID:35233929
- aspm: (Pharyngula:Prim-5, RNA in situ) PMID:21620798
- aspnat (aspartate N-acetyltransferase): (Pharyngula:Prim-25, RNA in situ); (Pharyngula:High-pec, RNA in situ); 2 more
- asxl1: (Pharyngula:Prim-25, RNA in situ) PMID:33483612; (Pharyngula:Prim-5, RNA in situ) PMID:33483612
- atad5b: (Adult, RT-PCR) PMID:30508673
- atf3: (Larval:Protruding-mouth, RNA in situ) PMID:23000284; (Juvenile:Days 30-44, RT-PCR) PMID:21379331; 1 more
- atf4a: (Pharyngula:Prim-5, RNA in situ) PMID:28285134; (Pharyngula:Prim-25, RNA in situ) PMID:28285134; 1 more
- atf5a: (Adult, RT-PCR) PMID:35226401
- atf5b: (Adult, RT-PCR) PMID:35226401
- atf6: (Juvenile:Days 30-44, RT-PCR) PMID:33049273
- atg5: (Pharyngula:Prim-5, RNA in situ) PMID:22082871; (Pharyngula:Prim-15, RNA in situ) PMID:22082871
- atic: (Adult, RT-PCR) PMID:25714999
- atoh7: (Hatching:Long-pec, RNA in situ) PMID:23737474; (Hatching:Long-pec, RNA in situ) PMID:30733552; 7 more
- atp11a (ATPase phospholipid transporting 11A): (Larval:Protruding-mouth, RNA in situ) PMID:32344036; (Larval:Day 4, RNA in situ) PMID:32344036
- atp13a2: (Adult, RT-PCR) PMID:32954262
- atp1a1a.1: (Hatching:Long-pec, RNA in situ) PMID:16628609; (Hatching:Long-pec, RNA in situ); 1 more
- atp1b2a: (Larval:Day 5, RNA in situ); (Larval:Protruding-mouth, RNA in situ); 1 more
- atp2a1: (Adult, cDNA clone) PMID:16379021
- atp2b1a: (Adult, RT-PCR) PMID:17915033
- atp2b1b: (Adult, RT-PCR) PMID:17915033
- atp2b2 (ATPase plasma membrane Ca2+ transporting 2): (Adult, RT-PCR) PMID:17915033
- atp2b3a: (Adult, RT-PCR) PMID:17915033
- atp2b3b: (Adult, RT-PCR) PMID:17915033
- atp2b4: (Adult, RT-PCR) PMID:17915033
- atp5f1a: (Adult, RT-PCR) PMID:31518507
- atp5mc1: (Pharyngula:High-pec, RNA in situ); (Pharyngula:Prim-15, RNA in situ); 2 more
- atp5pd: (Pharyngula:Prim-15, RNA in situ); (Pharyngula:Prim-25, RNA in situ)
- atp6ap1b: (Pharyngula:Prim-5, RNA in situ) PMID:26254189; (Adult, RT-PCR) PMID:23375000
- atp6v0ca: (Pharyngula:Prim-5, RNA in situ) PMID:18356958; (Pharyngula:Prim-25, RNA in situ) PMID:18356958; 10 more
- atp6v0cb: (Larval:Day 5, RNA in situ); (Larval:Protruding-mouth, RNA in situ)
- atp6v0d1: (Adult, RT-PCR) PMID:23375000
- atp6v1e1b: (Adult, RT-PCR) PMID:23375000
- atp6v1h (ATPase H+ transporting V1 subunit H): (Adult, RT-PCR) PMID:23375000
- atxn3: (Pharyngula:Prim-5, RNA in situ) PMID:33176149
- atxn7: (Adult, RT-PCR) PMID:23226359; (Pharyngula:Prim-5, RNA in situ) PMID:30445451; 2 more
- aurka: (Pharyngula:Prim-5, RNA in situ) PMID:23351126; (Hatching:Long-pec, RNA in situ) PMID:23351126
- auts2a: (Pharyngula:Prim-5, RNA in situ) PMID:23349641; (Hatching:Long-pec, RNA in situ) PMID:23349641; 1 more
- avd: (Adult, RT-PCR) PMID:24204770
- avpr1ab: (Hatching:Long-pec, RNA in situ) PMID:23830982
- axin2 (axin 2 (conductin, axil)): (Pharyngula:Prim-5, RNA in situ) PMID:25058015
- b2m: (Adult, cDNA clone) PMID:16379021; (Adult, RT-PCR) PMID:17492136
- b2ml: (Adult, cDNA clone) PMID:16379021
- b3glcta: (Larval:Day 4, RNA in situ) PMID:28926587; (Larval:Day 5, RNA in situ) PMID:28926587; 1 more
- b3glctb: (Larval:Day 4, RNA in situ) PMID:28926587; (Larval:Day 5, RNA in situ) PMID:28926587; 1 more
- bambia: (Juvenile:Days 30-44, RT-PCR) PMID:35372349
- bap1 (BRCA1 associated deubiquitinase 1): (Larval:Protruding-mouth, RNA in situ) PMID:32848183; (Pharyngula:Prim-5, RNA in situ) PMID:32848183; 1 more
- baxa: (Adult, RT-PCR) PMID:16888646
- baxb: (Adult, RT-PCR) PMID:16888646
- bbc3: (Hatching:Long-pec, RNA in situ) PMID:31492028; (Adult, RT-PCR) PMID:16888646; 3 more
- bbs1: (Larval:Days 7-13, RNA-seq) PMID:35277505; (Adult, RT-PCR) PMID:24069149
- bbs2: (Larval:Days 7-13, RNA-seq) PMID:35277505
- bbs4: (Larval:Days 7-13, RNA-seq) PMID:35277505
- bbs5 (Bardet-Biedl syndrome 5): (Larval:Days 7-13, RNA-seq) PMID:35277505
- bbs7 (Bardet-Biedl syndrome 7): (Pharyngula:Prim-25, RNA in situ) PMID:16399798; (Larval:Days 7-13, RNA-seq) PMID:35277505; 1 more
- bbs9: (Larval:Days 7-13, RNA-seq) PMID:35277505; (Hatching:Long-pec, RNA in situ) PMID:22479622
- bcas2 (BCAS2 pre-mRNA processing factor): (Larval:Day 5, RNA in situ) PMID:30482793; (Hatching:Long-pec, RNA in situ) PMID:30482793; 4 more
- bcl2a (BCL2 apoptosis regulator a): (Adult, RT-PCR) PMID:16888646
- bcl2l1: (Adult, RT-PCR) PMID:16888646
- bdkrb1 (bradykinin receptor B1): (Adult, RT-PCR) PMID:12049646
- bdnf: (Larval:Protruding-mouth, RNA in situ) PMID:24588510; (Larval:Days 7-13, RT-PCR) PMID:20649707; 5 more
- bida: (Adult, RT-PCR) PMID:16888646
- bik: (Adult, RT-PCR) PMID:16888646
- birc5b: (Larval:Protruding-mouth, RNA in situ) PMID:19323830
- birc6-as2: (Pharyngula:Prim-5, RNA in situ) PMID:22196729
- blm: (Pharyngula:Prim-5, RNA in situ) PMID:35436990
- blp: (Juvenile:Days 30-44, RT-PCR) PMID:33049273
- bmi1a: (Adult, RT-PCR) PMID:29985950
- bmp16: (Adult, RT-PCR) PMID:26341094
- bmp2a: (Adult, RT-PCR) PMID:26341094
- bmp2b (bone morphogenetic protein 2b): (Adult, RT-PCR) PMID:26341094; (Pharyngula:Prim-5, RNA in situ) PMID:9076679; 1 more
- bmp4: (Pharyngula:Prim-5, RNA in situ) PMID:9076679; (Adult, RT-PCR) PMID:26341094; 1 more
- bmp7b: (Juvenile:Days 30-44, RT-PCR) PMID:35372349; (Pharyngula:Prim-5, RNA in situ) PMID:35372349
- bmpr1aa (bone morphogenetic protein receptor type 1Aa): (Pharyngula:Prim-5, RNA in situ) PMID:25058015
- bmpr1ab: (Pharyngula:Prim-5, RNA in situ) PMID:25058015
- bmpr1ba: (Pharyngula:Prim-5, RNA in situ) PMID:25058015
- bmpr1bb: (Pharyngula:Prim-5, RNA in situ) PMID:25058015
- bmpr2a: (Pharyngula:Prim-5, RNA in situ) PMID:25058015
- bmpr2b: (Pharyngula:Prim-5, RNA in situ) PMID:25058015
- bnc2: (Larval:Days 21-29, RNA in situ) PMID:19956727
- boc: (Larval:Day 5, RNA in situ) PMID:21115611
- boka: (Adult, RT-PCR) PMID:16888646
- bokb: (Adult, RT-PCR) PMID:16888646
- brca2 (BRCA2 DNA repair associated): (Pharyngula:Prim-5, RNA in situ) PMID:20974951
- brf1a: (Pharyngula:Prim-15, RNA in situ); (Pharyngula:High-pec, RNA in situ); 2 more
- brinp1: (Adult, RT-PCR) PMID:25981450
- brinp2 (BMP/retinoic acid inducible neural specific 2): (Adult, RT-PCR) PMID:25981450
- brinp3a.1: (Adult, RT-PCR) PMID:25981450
- brinp3a.2: (Adult, RT-PCR) PMID:25981450
- brinp3b: (Adult, RT-PCR) PMID:25981450
- bsk146: (Pharyngula:Prim-25, RNA in situ) PMID:16403448; (Larval:Day 5, RNA in situ) PMID:16403448; 2 more
- btg3: (Pharyngula:Prim-25, RNA in situ); (Pharyngula:High-pec, RNA in situ); 2 more
- btr22: (Adult, RT-PCR) PMID:25542153
- bzw1a: (Larval:Day 4, RNA in situ) PMID:18356958; (Pharyngula:Prim-5, RNA in situ) PMID:18356958; 8 more
- c1qa: (Larval:Protruding-mouth, RT-PCR) PMID:40114969
- c1qb: (Larval:Protruding-mouth, RT-PCR) PMID:40114969
- c1qc: (Juvenile:Days 30-44, RT-PCR) PMID:21379331; (Larval:Protruding-mouth, RT-PCR) PMID:40114969
- c1qtnf5: (Adult, RT-PCR) PMID:28002843
- ca10a: (Adult, RT-PCR) PMID:26218428
- ca10b: (Adult, RT-PCR) PMID:26218428
- ca2: (Larval:Protruding-mouth, immunohistochemistry) PMID:15844196; (Adult, RT-PCR) PMID:29738878; 1 more
- ca4a: (Adult, RT-PCR) PMID:18322140
- ca8: (Adult, RT-PCR) PMID:23087022
- ca9: (Larval:Day 6, RT-PCR) PMID:32984302; (Adult, RT-PCR) PMID:18945954; 1 more
- cabp5a: (Adult, cDNA clone) PMID:16379021
- cacnb2b: (Adult, RT-PCR) PMID:18419826
- cacnb4a: (Adult, RT-PCR) PMID:18682574
- cacnb4b: (Adult, RT-PCR) PMID:18682574
- cactin: (Pharyngula:Prim-5, RNA in situ) PMID:20348034; (Hatching:Long-pec, RNA in situ) PMID:20348034
- cahz: (Adult, RT-PCR) PMID:18322140
- calb2a: (Larval:Protruding-mouth, RNA in situ)
- calb2b: (Larval:Protruding-mouth, RNA in situ)
- calca: (Adult, RT-PCR) PMID:21542008
- calcr: (Adult, RT-PCR) PMID:21542008
- calcrl2: (Adult, RT-PCR) PMID:21542008
- calcrla: (Adult, RT-PCR) PMID:21542008
- calcrlb: (Adult, RT-PCR) PMID:21542008
- calm2b: (Pharyngula:Prim-15, RNA in situ); (Pharyngula:Prim-25, RNA in situ)
- calr: (Juvenile:Days 45-89, mass spec) PMID:35471581
- camk1da: (Adult, RT-PCR) PMID:24099663
- camk1db: (Adult, western) PMID:22107949; (Adult, RT-PCR) PMID:24099663
- camk2d2: (Larval:Day 5, RNA in situ)
- camk2n2a: (Adult, RT-PCR) PMID:20925123
- camk2n2b: (Adult, RT-PCR) PMID:20925123
- camkvb: (Larval:Protruding-mouth, RNA in situ) PMID:16450396
- canx: (Adult, RT-PCR) PMID:23873374
- carmil2: (Larval:Protruding-mouth, RNA in situ) PMID:26426389
- carmil3: (Larval:Protruding-mouth, RNA in situ) PMID:26426389; (Pharyngula:Prim-15, RNA in situ) PMID:26426389; 1 more
- cars1: (Hatching:Long-pec, RNA in situ); (Pharyngula:High-pec, RNA in situ)
- casp3a: (Larval:Day 5, RT-PCR) PMID:30273602; (Hatching:Pec-fin, RNA in situ) PMID:31492028; 3 more
- casp3b (caspase 3, apoptosis-related cysteine peptidase b): (Hatching:Long-pec, RNA in situ) PMID:31492028; (Hatching:Pec-fin, RNA in situ) PMID:31492028; 2 more
- casp8: (Hatching:Long-pec, RNA in situ) PMID:31492028; (Hatching:Long-pec, RT-PCR) PMID:32866532; 3 more
- casp9: (Larval:Protruding-mouth, RNA in situ) PMID:31492028; (Hatching:Long-pec, RNA in situ) PMID:31492028; 1 more
- casr: (Adult, RT-PCR) PMID:24381181; (Adult, RT-PCR) PMID:24169558; 1 more
- cat: (Juvenile:Days 30-44, RT-PCR) PMID:33049273
- cbr1l: (Pharyngula:Prim-15, RNA in situ); (Pharyngula:Prim-25, RNA in situ)
- cbx2: (Adult, RT-PCR) PMID:32230868
- cbx4: (Adult, RT-PCR) PMID:32230868
- cbx6a: (Adult, RT-PCR) PMID:32230868
- cbx6b: (Adult, RT-PCR) PMID:32230868
- cbx7a: (Adult, RT-PCR) PMID:32230868
- cbx7b: (Adult, RT-PCR) PMID:32230868
- cbx8a: (Adult, RT-PCR) PMID:32230868
- cbx8b: (Adult, RT-PCR) PMID:32230868
- cby1: (Adult, RT-PCR) PMID:33131181
- ccdc3a: (Hatching:Long-pec, RNA in situ) PMID:26740941; (Larval:Protruding-mouth, RNA in situ) PMID:26740941; 2 more
- ccdc3b: (Pharyngula:Prim-5, RNA in situ) PMID:26740941
- ccdc57: (Adult, RT-PCR) PMID:36669737
- ccdc86: (Pharyngula:Prim-15, RNA in situ); (Hatching:Long-pec, RNA in situ); 2 more
- ccl33.2: (Larval:Day 6, RNA in situ) PMID:29760055; (Pharyngula:Prim-5, RNA in situ) PMID:29760055; 2 more
- ccl33.3: (Hatching:Long-pec, RNA in situ) PMID:29760055; (Larval:Protruding-mouth, RNA in situ) PMID:29760055; 1 more
- ccn2b: (Hatching:Pec-fin, RNA in situ) PMID:20503371; (Hatching:Long-pec, RNA in situ) PMID:20503371; 2 more
- ccnb1: (Pharyngula:Prim-25, RNA in situ); (Pharyngula:Prim-15, RNA in situ); 2 more
- ccnd1: (Hatching:Long-pec, RNA in situ) PMID:26864484; (Hatching:Pec-fin, RNA in situ) PMID:30695021; 1 more
- ccne1: (Hatching:Pec-fin, RNA in situ) PMID:30695021
- ccng1: (Pharyngula:High-pec, RNA in situ) PMID:19158429; (Hatching:Long-pec, RNA in situ) PMID:19158429; 3 more
- ccnh: (Adult, RT-PCR) PMID:17287831; (Larval:Day 5, RNA in situ) PMID:17287831
- cct4: (Pharyngula:Prim-15, RNA in situ); (Hatching:Long-pec, RNA in situ); 2 more
- cd164: (Larval:Protruding-mouth, RNA in situ) PMID:22976307; (Hatching:Long-pec, RNA in situ) PMID:22976307; 1 more
- cd180: (Adult, RT-PCR) PMID:25681741
- cd248a (CD248 molecule, endosialin a): (Larval:Day 4, RNA in situ) PMID:36119065; (Larval:Day 5, RNA in situ) PMID:36119065; 3 more
- cd248b: (Adult, RT-PCR) PMID:40097701; (Larval:Protruding-mouth, RNA in situ) PMID:36119065; 4 more
- cd59a: (Adult, RT-PCR) PMID:23707788
- cd74a: (Larval:Protruding-mouth, RT-PCR) PMID:40114969; (Adult, cDNA clone) PMID:16379021
- cd74b: (Larval:Protruding-mouth, RT-PCR) PMID:40114969
- cdc25b: (Pharyngula:Prim-15, RNA in situ); (Pharyngula:Prim-5, RNA in situ) PMID:17969147; 2 more
- cdc42: (Larval:Protruding-mouth, RNA in situ) PMID:23766535
- cdh11: (Hatching:Long-pec, RT-PCR) PMID:32866532
- cdh2: (Hatching:Long-pec, RNA in situ) PMID:16719917; (Pharyngula:Prim-25, RNA in situ) PMID:16719917
- cdh4: (Pharyngula:Prim-15, RNA in situ) PMID:35034853
- cdh5: (Hatching:Long-pec, RNA in situ) PMID:17043243
- cdipt: (Hatching:Long-pec, RNA in situ) PMID:21488074; (Hatching:Long-pec, immunohistochemistry) PMID:21722635; 5 more
- cdk1: (Pharyngula:Prim-5, RNA in situ) PMID:30624971
- cdk10: (Hatching:Long-pec, RNA in situ) PMID:23902762; (Pharyngula:Prim-5, RNA in situ) PMID:23902762; 1 more
- cdk5rap3: (Pharyngula:Prim-5, RNA in situ) PMID:21523853; (Hatching:Long-pec, RNA in situ) PMID:21523853
- cdk7: (Larval:Day 5, RNA in situ) PMID:17287831; (Adult, RT-PCR) PMID:17287831
- cdkl1: (Adult, RT-PCR) PMID:21747697
- cdkl5: (Pharyngula:Prim-5, RNA in situ) PMID:34913468; (Adult, RT-PCR) PMID:26927518; 2 more
- cdkn1a: (Larval:Protruding-mouth, RT-PCR) PMID:28073927; (Hatching:Long-pec, RT-PCR) PMID:32866532; 1 more
- cdkn1ca: (Larval:Protruding-mouth, RNA in situ) PMID:26864484; (Pharyngula:Prim-5, RNA in situ) PMID:26864484; 1 more
- cdkn2: (Larval:Protruding-mouth, RT-PCR) PMID:28073927
- cdnf: (Pharyngula:Prim-5, RNA in situ) PMID:32631936
- cdon: (Pharyngula:Prim-15, RNA in situ); (Pharyngula:High-pec, RNA in situ); 2 more
- cebpd: (Adult, cDNA clone) PMID:16379021
- celf1 (cugbp, Elav-like family member 1): (Hatching:Long-pec, RNA in situ) PMID:24005864
- celf2: (Pharyngula:Prim-5, RNA in situ) PMID:12763013; (Pharyngula:Prim-25, RNA in situ); 1 more
- celsr1a: (Adult, RT-PCR) PMID:25715737
- celsr1b: (Hatching:Long-pec, RNA in situ) PMID:35213071; (Adult, RT-PCR) PMID:25715737
- celsr2: (Pharyngula:Prim-5, RNA in situ) PMID:35213071; (Adult, RT-PCR) PMID:25715737
- celsr3: (Larval:Day 6, RNA in situ) PMID:21852962; (Adult, RT-PCR) PMID:25715737
- cenpw: (Adult, RT-PCR) PMID:21838932; (Pharyngula:Prim-5, RNA in situ) PMID:21838932; 1 more
- cep290: (Larval:Day 5, RNA in situ) PMID:21257638; (Adult, RT-PCR) PMID:21257638
- cep41: (Larval:Protruding-mouth, RNA in situ) PMID:22246503; (Hatching:Long-pec, RNA in situ) PMID:22246503; 1 more
- cep55l: (Adult, RT-PCR) PMID:25667221
- cerkl: (Adult, RT-PCR) PMID:23671706
- cers2a: (Pharyngula:Prim-5, RNA in situ) PMID:23203913
- cers5: (Pharyngula:Prim-5, RNA in situ) PMID:23203913
- cfap298: (Pharyngula:Prim-15, RNA in situ); (Pharyngula:Prim-25, RNA in situ)
- cfap418: (Adult, RT-PCR) PMID:27008867
- cfdp1 (chromatin remodeling protein CFDP1): (Larval:Day 5, RNA in situ) PMID:29107067; (Larval:Day 6, RNA in situ) PMID:29107067; 4 more
- cfh: (Adult, RT-PCR) PMID:20668901
- cfhl1: (Adult, RT-PCR) PMID:20668901
- cfhl2: (Adult, RT-PCR) PMID:20668901
- cfhl3: (Adult, RT-PCR) PMID:20668901
- cfhl4 (complement factor H like 4): (Adult, RT-PCR) PMID:20668901
- cfl1: (Adult, RT-PCR) PMID:34601007; (Pharyngula:Prim-25, RNA in situ); 2 more
- cfp: (Adult, RT-PCR) PMID:23416932
- chaf1a: (Pharyngula:Prim-25, RNA in situ); (Pharyngula:Prim-15, RNA in situ)
- chchd4a: (Pharyngula:Prim-5, RNA in situ) PMID:30457989; (Larval:Protruding-mouth, RNA in situ) PMID:30457989
- chd5: (Adult, RT-PCR) PMID:26092436
- chd7: (Larval:Protruding-mouth, RNA in situ) PMID:37686337; (Hatching:Long-pec, RNA in situ) PMID:22363697; 4 more
- chek2: (Pharyngula:Prim-15, RNA in situ) PMID:18287205; (Hatching:Long-pec, RNA in situ) PMID:18287205
- chpfb: (Larval:Protruding-mouth, RNA in situ) PMID:23703795
- chrm1a: (Adult, RT-PCR) PMID:21741623; (Larval:Days 14-20, RT-PCR) PMID:21741623; 2 more
- chrm1b: (Larval:Days 14-20, RT-PCR) PMID:21741623; (Adult, RT-PCR) PMID:21741623; 1 more
- chrm2a: (Adult, RT-PCR) PMID:19515979
- chrm3a: (Larval:Days 21-29, RT-PCR) PMID:21741623; (Adult, RT-PCR) PMID:21741623; 1 more
- chrm3b: (Larval:Days 7-13, RT-PCR) PMID:21741623; (Larval:Days 21-29, RT-PCR) PMID:21741623; 2 more
- chrm5a: (Larval:Days 14-20, RT-PCR) PMID:21741623; (Adult, RT-PCR) PMID:21741623
- chrm5b: (Larval:Days 7-13, RT-PCR) PMID:21741623; (Larval:Days 21-29, RT-PCR) PMID:21741623; 2 more
- chst6: (Larval:Protruding-mouth, RNA in situ) PMID:39642091; (Hatching:Pec-fin, RNA in situ) PMID:39642091
- chtf18: (Hatching:Long-pec, RNA in situ); (Pharyngula:High-pec, RNA in situ); 2 more
- chuk: (Pharyngula:Prim-15, RNA in situ) PMID:16051172; (Pharyngula:Prim-25, RNA in situ) PMID:16051172; 4 more
- ciao3 (cytosolic iron-sulfur assembly component 3): (Adult, RT-PCR) PMID:31677554
- cirbpa: (Pharyngula:Prim-25, RNA in situ); (Larval:Day 5, RNA in situ); 1 more
- ckbb: (Adult, cDNA clone) PMID:16379021
- ckma: (Adult, cDNA clone) PMID:16379021
- ckmb: (Adult, cDNA clone) PMID:16379021
- clasp2: (Adult, RT-PCR) PMID:38066968
- clcc1 (chloride channel CLIC like 1): (Pharyngula:Prim-5, RNA in situ) PMID:30157172
- clcn2a: (Adult, RT-PCR) PMID:25236920
- clcn2b (chloride voltage-gated channel 2b): (Adult, RT-PCR) PMID:25236920
- clcn2c: (Adult, RT-PCR) PMID:25236920
- clcn3: (Adult, RT-PCR) PMID:26327813
- clcn4: (Adult, RT-PCR) PMID:26327813
- clcn5a: (Adult, RT-PCR) PMID:26327813
